Organism: Homo sapiens
Source: Harmonizome dataset Pathway Commons Protein-Protein Interactions
Set type: interacting protein
Association: protein-protein associations from low-throughput or high-throughput protein-protein interaction data
Measurement: association by data aggregation

Genes (27):
APP ATM BRCA2 CDK4 DMC1 H2AX H2BC1 H2BC11 H2BC12 H2BC12L H2BC13 H2BC14 H2BC15 H2BC17 H2BC21 H2BC26 H2BC3 H2BC5 H2BC7 H2BC9 H3-4 H4C6 RAD51 RPA1 RPA2
RPA3 UBC

Gene set: MND1
meiotic nuclear divisions 1 homolog (S. cerevisiae). The product of the MND1 gene associates with HOP2 (MIM 608665) to form a stable heterodimeric complex that binds DNA and stimulates the recombinase activity of RAD51 (MIM 179617) and DMC1 (MIM 602721) (Chi et al., 2007 [PubMed 17639080]). Both the MND1 and HOP2 genes are indispensable for meiotic recombination.[supplied by OMIM, Mar 2008] (NCBI Entrez Gene Database, 84057)
Link: http://www.ncbi.nlm.nih.gov/gene/84057
